GO term: L-leucine:2-oxoglutarate transaminase activity
Species: Mus musculus
Database: Gene Ontology annotations
Description: Catalysis of the reaction:L-leucine + 2-oxoglutarate = 4-methyl-2-oxopentanoate + L-glutamate.
Identifier: GO:0052654
Synonyms: L-leucine aminotransferase activity; L-leucine-2-oxoglutarate transaminase activity
Parent terms: is a branched-chain-amino-acid:2-oxoglutarate transaminase activity
Aspect: molecular function
Evidence codes: IBA biological aspect of ancestor; IEA electronic annotation; ISO sequence orthology; ISS sequence or structural similarity

Genes annotated directly (2):
- Bcat2 (branched chain aminotransferase 2, mitochondrial): enables, IBA; ISO; IEA
- Bcat1 (branched chain aminotransferase 1, cytosolic): enables, ISS; IBA; ISO; IEA
